Organism: Gallus gallus
Source: Gene Ontology annotations
Aspect: molecular function
Evidence codes: IBA biological aspect of ancestor; IEA electronic annotation

Genes annotated directly (2):
- PRDM12 (PR/SET domain 12): enables, IBA; IEA
- RESF1 (retroelement silencing factor 1): enables, IBA

Genes annotated directly: enables, IEA (11):
LCOR, PAXBP1, PRDM14, CBX1, HSP90AB1, CTNNB1, PRDM4, CBX3, NOP56, PRDM1, ZNF335

GO term: histone methyltransferase binding
Binding to a histone methyltransferase enzyme.
Identifier: GO:1990226
Parent terms: is a enzyme binding
